Organism: Mus musculus
Source: Alliance of Genome Resources curated wild-type expression
Aspect: anatomical structure

Genes expressed here (8):
- Casp8ap2 (caspase 8 associated protein 2): (TS23, RNA in situ) PMID:21267068
- Fabp7 (fatty acid binding protein 7, brain): (TS23, RNA in situ) PMID:21267068
- Mrps18c (mitochondrial ribosomal protein S18C): (TS23, RNA in situ) PMID:21267068
- Mybl2 (Myb proto-oncogene like 2): (TS23, RNA in situ) PMID:21267068
- Osbpl3 (oxysterol binding protein-like 3): (TS23, RNA in situ) PMID:21267068
- Qki (quaking, KH domain containing RNA binding): (TS23, RNA in situ) PMID:21267068
- St6galnac5 (ST6 (alpha-N-acetyl-neuraminyl-2,3-beta-galactosyl-1,3)-N-acetylgalactosaminide alpha-2,6-sialyltransferase 5): (TS23, RNA in situ) PMID:21267068
- Zfp36l1 (zinc finger protein 36, C3H type-like 1): (TS23, RNA in situ) PMID:21267068

Structure: cerebellum intraventricular portion ventricular layer
Identifier: EMAPA:18558
Parent terms: is a cerebellum ventricular layer; part of cerebellum intraventricular portion
